Transcription factor: BCL6 (BCL6 transcription repressor)
Species: Homo sapiens
Database: TransmiR v3, literature

Repressed microRNAs (4):
- hsa-mir-361: PMID 23166356
- hsa-mir-142: CD4 T cells, ChIP; PMID 31431691
- hsa-mir-486: HEK-293T, Luciferase reporter assay; PMID 35484551
- hsa-mir-155: feedback loop; PMID 23166356
